GO term: phagosome maturation involved in apoptotic cell clearance
Species: Caenorhabditis elegans
Database: Gene Ontology annotations
Description: A process that is carried out at the cellular level which results in the arrangement of constituent parts of a phagosome within a cell and contributes to apoptotic cell clearance. Phagosome maturation begins with endocytosis and formation of the early phagosome and ends with the formation of the hybrid organelle, the phagolysosome.
Identifier: GO:0090386
Parent terms: is a phagosome maturation; part of apoptotic cell clearance
Child terms with annotated genes: phagolysosome assembly involved in apoptotic cell clearance (7); phagosome acidification involved in apoptotic cell clearance (1)
Aspect: biological process
Evidence codes: IGI genetic interaction; IMP mutant phenotype

Genes annotated directly (9):
- sand-1 (Vacuolar fusion protein MON1 homolog): involved in, IMP PMID:20434987
- dyn-1 (Dynamin): involved in, IMP (occurs in germ line) PMID:21494661
- lst-4 (PX domain-containing protein;Sorting nexin lst-4): involved in, IMP PMID:21148288; IMP (occurs in germ line) PMID:21494661
- vps-34 (Phosphatidylinositol 3-kinase catalytic subunit type 3): involved in, IGI with piki-1 PMID:22272187; IMP PMID:22272187
- snx-6 (PX domain-containing protein;Sorting nexin/Vps5-like C-terminal domain-containing protein): involved in, IMP PMID:21148288
- piki-1 (Phosphatidylinositol 3-kinase piki-1): involved in, IGI with vps-34 PMID:22272187; IMP PMID:22272187
- ccz-1 (Vacuolar fusion protein CCZ1 homolog): involved in, IMP PMID:20434987
- snx-1 (PX domain-containing protein): involved in, IMP PMID:21148288
- rab-5 (small monomeric GTPase): involved in, IMP PMID:20921409

Further genes annotated to more specific terms (3):
- rab-14 (Ras-related protein Rab-14)
- rab-7 (Ras-related protein Rab-7a)
- vps-18 (Vacuolar protein sorting-associated protein 18 homolog)
